Set: retinal neovascularization
Species: Mus musculus (genes given as human orthologs)
Database: Harmonizome dataset MPO Gene-Phenotype Associations
Description: formation of new blood vessels originating from the retinal veins and extending along the inner (vitreal) surface of the retina (Mammalian Phenotype Ontology, MP_0008852)
Link: http://www.informatics.jax.org/searches/Phat.cgi?id=MP:0008852
Set type: phenotype
Association: gene-phenotype associations from phenotyping studies of knockout mice
Measurement: association by various assays depending on phenotype

Genes (32):
DLL4 ROCK2 CDH13 OPTC NOS2 ANPEP KLHL20 TGFA NRARP CBS BCL2 RPL24 MMP9 PTGS2 PRPH2 LIF F3 MMP7 ANGPT2 ANGPTL4 APOE NOSTRIN BMPER VLDLR NRP1
LIMK2 ITGB3 MMP2 ADAM15 CISD2 NOS3 H2AX
